thymidine kinase activity
Macaca mulatta, Gene Ontology annotations

Catalysis of the reaction: ATP + thymidine = ADP + thymidine 5'-phosphate.

Identifier: GO:0004797
Parent terms: is a deoxynucleoside kinase activity
Aspect: molecular function
Evidence codes: IBA biological aspect of ancestor; IEA electronic annotation

Genes annotated directly (2):
- TK2 (thymidine kinase 2): enables, IBA; IEA
- TK1 (thymidine kinase 1): enables, IEA; IBA
